Gene list: GOBP_REGULATION_OF_SNARE_COMPLEX_ASSEMBLY
Species: Mus musculus
Database: MSigDB 2026.2.Mm, GO biological process
Description: regulation of SNARE complex assembly
Exact source: GO:0035542

Members (7):
Ankrd27, Lrrk2, Prrt2, Septin8, Snca, Stxbp6, Trim9
